GO0050771 negative regulation of axonogenesis
Mus musculus, miEAA, miRWalk GO mature

microRNAs (17):
- mmu-miR-124-3p
- mmu-miR-149-5p
- mmu-miR-17-5p
- mmu-miR-181a-5p
- mmu-miR-18a-5p
- mmu-miR-19b-3p
- mmu-miR-205-5p
- mmu-miR-20a-5p
- mmu-miR-214-3p
- mmu-miR-216a-5p
- mmu-miR-217-5p
- mmu-miR-21a-5p
- mmu-miR-26a-5p
- mmu-miR-425-5p
- mmu-miR-486a-5p
- mmu-miR-758-3p
- mmu-miR-9-5p
